Compounds and their targets, Probes & Drugs
Organism: Homo sapiens
Each line gives the genes, then the name.

VDR (covalent; biochemical pActivity 4.58; cellular pActivity 5.24) -> PD136545
VDR (covalent; biochemical pActivity 4.5; cellular pActivity 5.09) -> PD136554
VDR (covalent; biochemical pActivity 4.6) -> PD136557
VDR (covalent; biochemical pActivity 4.61; cellular pActivity 5.07) -> PD136543
VDR (covalent; biochemical pActivity 4.66) -> PD136556
VDR (covalent; biochemical pActivity 4.69; cellular pActivity 4.67) -> PD136542
VDR (covalent; biochemical pActivity 4.75; cellular pActivity 5.09) -> PD136544
VDR (covalent; biochemical pActivity 4.76) -> PD136560
VDR (covalent; biochemical pActivity 4.82; cellular pActivity 5.04) -> PD136558
VDR (covalent; biochemical pActivity 4.85) -> PD136561
VDR (covalent; biochemical pActivity 5.02) -> PD136563
VDR (covalent; biochemical pActivity 8.64) -> PD135263
VDR (covalent; biochemical pActivity 8.96) -> PD135269
VDR (covalent; cellular pActivity 4.7) -> PD136550
VDR (inhibitor) -> TISOCALCITATE
VDR (inhibitor; covalent; biochemical pActivity 8.72) -> PD135265
VDR (inhibitor; covalent; biochemical pActivity 8.74) -> PD135267
VDR (modulator) -> Ecalcidene
VDRA (cellular pActivity 9.85) -> Impurity B of Calcitriol
VEGFA (biochemical pActivity 4.78; cellular pActivity 4.78); EGLN1 (inhibitor; biochemical pActivity 4.85; cellular pActivity 4.77) -> Izilendustat
VEGFA (biochemical pActivity 7.38); EPAS1 (biochemical pActivity 7.96) -> PT-2385
VEGFA (biochemical pActivity 7.82); EPAS1 (biochemical pActivity 8.0; cellular pActivity 7.82) -> (Rac)-PT2399
VEGFA (biochemical pActivity 7.89); EPAS1 (antagonist; biochemical pActivity 7.84; cellular pActivity 7.85) -> PT2399
VEGFA (biochemical pActivity 8.22; cellular pActivity 8.22) -> IMDATIFAN
VHL (biochemical pActivity 4.3) -> PD144610
VHL (biochemical pActivity 5.29; cellular pActivity 5.39); ELOB (biochemical pActivity 5.39; cellular pActivity 5.33); ELOC (biochemical pActivity 5.39; cellular pActivity 5.33) -> Pyrrolidine carboxamide derivative 1
VHL (biochemical pActivity 5.52) -> VL285
VHL (biochemical pActivity 5.6) -> PD238022
VHL (biochemical pActivity 5.97); IRAK4 (biochemical pActivity 6.35); IRAK1 (biochemical pActivity 7.14; cellular pActivity 8.52) -> JNJ-1013
VHL (biochemical pActivity 6.22) -> PD128259
VHL (biochemical pActivity 6.3; cellular pActivity 6.18); CRBN (biochemical pActivity 7.0); RIPK2 (biochemical pActivity 7.0) -> PROTAC RIPK degrader-2
VHL (biochemical pActivity 6.74; cellular pActivity 6.9) -> VHL Ligand 14
VHL (biochemical pActivity 9.27) -> GNE7599
VHL (cellular pActivity 5.3); MAPK13 (cellular pActivity 6.12); MAPK14 (cellular pActivity 8.02) -> SJFα
VHL (cellular pActivity 5.7); PTK2 (cellular pActivity 7.9) -> PD172964
VHL (cellular pActivity 5.9); PTK2 (cellular pActivity 8.15) -> PD172970
VHL (cellular pActivity 6.0); PTK2 (degrader; biochemical pActivity 7.8; cellular pActivity 8.6) -> GSK215
VHL (cellular pActivity 6.01) -> PD216431
VHL (cellular pActivity 6.06); WDR5 (cellular pActivity 6.76) -> MS33
VHL (cellular pActivity 6.1); PTK2 (cellular pActivity 8.25) -> PD172968
